Organism: Xenopus tropicalis
Source: Gene Ontology annotations
Aspect: biological process
Evidence codes: IEA electronic annotation

Genes annotated directly: acts upstream of or within, IEA (7):
fxyd1 fxyd2 fxyd3 fxyd6 fxyd7 LOC100488380 LOC100488580

Further genes annotated to more specific terms (59):
akap6, aplnr, atp8b1, cacng1, cacng6, casq1, casq2, casr, commd1, dpp10, dpp6, drd2, drd4, efhb, fkbp1a, fkbp1b, fmr1, homer1, homer2, homer3, kcnab1, kcnab2, kcnab3, kcng3, kcnip1,
kcnip2, kcnip3, kcnip4, kcnj1, kcnk16, kcnrg, kcns1, kcns2, lgals3, LOC100493708, LOC100496148, LOC116406955, nedd4l, nkain1, nkain2, nkain3, nkain4, nos1, npsr1, pln, saraf, slc31a2, stac, stac2, stac3,
tesc, tmem38a, tmem38b, trdn, wnk1, wnk2, wnk3, wnk4, wwp2

GO term: regulation of monoatomic ion transport
Any process that modulates the frequency, rate or extent of the directed movement of charged atoms or small charged molecules into, out of or within a cell, or between cells, by means of some agent such as a transporter or pore.
Identifier: GO:0043269
Parent terms: is a regulation of transport
Regulates: regulates monoatomic ion transport
Child terms with annotated genes: regulation of metal ion transport (55); regulation of monoatomic ion transmembrane transport (41); positive regulation of monoatomic ion transport (15); negative regulation of monoatomic ion transport (10); regulation of monoatomic anion transport (1)
